Organism: Mus musculus
Source: Alliance of Genome Resources disease annotations
Evidence codes: IEA electronic annotation

Associated genes (34):
- Jun (Jun proto-oncogene, AP-1 transcription factor subunit): marker via orthology, IEA based on JUN (Hsa)
- Igf1r (insulin-like growth factor I receptor): implicated via orthology, IEA based on IGF1R (Hsa), Igf1r (Rno)
- Braf (B-Raf proto-oncogene, serine/threonine kinase): implicated via orthology, IEA based on BRAF (Hsa)
- Adipoq (adiponectin, C1Q and collagen domain containing): implicated via orthology, IEA based on ADIPOQ (Hsa)
- Fgf2 (fibroblast growth factor 2): implicated via orthology, IEA based on FGF2 (Hsa)
- Camk2n1 (calcium/calmodulin-dependent protein kinase II inhibitor 1): implicated via orthology, IEA based on CAMK2N1 (Hsa)
- Insr (insulin receptor): implicated via orthology, IEA based on INSR (Hsa)
- Stat1 (signal transducer and activator of transcription 1): implicated via orthology, IEA based on STAT1 (Hsa)
- Rela (Rela proto-oncogene, NFKB subunit): marker via orthology, IEA based on RELA (Hsa)
- Ccnb1 (cyclin B1): marker via orthology, IEA based on CCNB1 (Hsa)
- Myc (Myc proto-oncogene, bHLH transcription factor): implicated via orthology, IEA based on MYC (Hsa)
- Akt3 (Akt serine/threonine kinase 3): implicated via orthology, IEA based on AKT3 (Hsa)
- Pdgfra (platelet derived growth factor receptor, alpha polypeptide): marker via orthology, IEA based on PDGFRA (Hsa)
- Kdr (kinase insert domain protein receptor): marker via orthology, IEA based on KDR (Hsa), Kdr (Rno)
- Prkcq (protein kinase C, theta): marker via orthology, IEA based on Prkcq (Rno)
- Pik3cb (phosphatidylinositol-4,5-bisphosphate 3-kinase catalytic subunit beta): implicated via orthology, IEA based on PIK3CB (Hsa)
- Clu (clusterin): marker via orthology, IEA based on Clu (Rno)
- Mapk1 (mitogen-activated protein kinase 1): implicated via orthology, IEA based on MAPK1 (Hsa)
- Ar (androgen receptor): implicated via orthology, IEA based on AR (Hsa), Ar (Rno)
- Raf1 (Raf1 proto-oncogene, serine/threonine kinase): implicated via orthology, IEA based on RAF1 (Hsa)
- Akt2 (Akt serine/threonine kinase 2): implicated via orthology, IEA based on AKT2 (Hsa)
- Ilk (integrin linked kinase): marker via orthology, IEA based on ILK (Hsa)
- Map2k1 (mitogen-activated protein kinase kinase 1): implicated via orthology, IEA based on Map2k1 (Rno)
- Pdgfa (platelet derived growth factor, alpha): marker via orthology, IEA based on PDGFA (Hsa)
- Creb3l4 (cAMP responsive element binding protein 3-like 4): marker via orthology, IEA based on CREB3L4 (Hsa)
- Ikbkb (inhibitor of kappaB kinase beta): implicated via orthology, IEA based on IKBKB (Hsa)
- Bin1 (bridging integrator 1): implicated via orthology, IEA based on BIN1 (Hsa)
- Nfkbia (nuclear factor of kappa light polypeptide gene enhancer in B cells inhibitor, alpha): marker via orthology, IEA based on NFKBIA (Hsa)
- Adipor1 (adiponectin receptor 1): implicated via orthology, IEA based on ADIPOR1 (Hsa)
- Ncoa2 (nuclear receptor coactivator 2): implicated via orthology, IEA based on NCOA2 (Hsa)
- Pam (peptidylglycine alpha-amidating monooxygenase): marker via orthology, IEA based on PAM (Hsa)
- Akt1 (Akt serine/threonine kinase 1): implicated via orthology, IEA based on AKT1 (Hsa)
- Cd9 (CD9 antigen): implicated via orthology, IEA based on CD9 (Hsa)
- Grb2 (growth factor receptor bound protein 2): implicated via orthology, IEA based on GRB2 (Hsa)

Disease: prostate adenocarcinoma
A prostate carcinoma that derives from epithelial cells of glandular origin.
Identifier: DOID:2526
Synonyms: adenocarcinoma of prostate; prostatic adenocarcinoma
Parent terms: is a prostate carcinoma; is a adenocarcinoma
